Organism: Homo sapiens
Source: Harmonizome dataset ENCODE Transcription Factor Targets (part 1 of 4)
Set type: transcription factor
Association: target gene-transcription factor associations by binding of transcription factor near transcription start site of gene
Measurement: transcription factor DNA-binding by ChIP-seq

Genes (10892):
GNAL, NCOA7, KDM5C, LRRC24, MIR3926-1, SIGLEC10, CKS2, CXXC4, KMT2A, SPSB1, DNAAF19, CLINT1, SPACA5, DCAF11, GCFC2, FAM168B, FAM99A, MRPS12, SMIM14, FERMT3, POM121, ACTG1, CALHM1, NPC2, FAM199X,
B2M, DUSP18, LRRC73, SPTY2D1, EXOC7, PSMD3, LOC100506023, PRDM2, RECQL5, DRC2, LRRC52, CDHR5, ITM2B, MRPS7, RNFT1, RAC2, LOC648691, H3-3B, BECN1, FOCAD, MPHOSPH8, LOC728392, SAR1B, EML4, PARN,
CSGALNACT2, MIR497HG, PLEKHG2, LRRC42, NBPF7P, MAP3K21, ARIH1, C1orf52, SLC10A2, DIMT1, RRP1, FOXRED1, RALB, H1-5, MIR4754, CDCA4, NAA40, PTBP3, RAPGEF5, DECR1, FBXL18, CFAP263, IL1RN, SRSF6, NANP,
FCHO2, NEK7, G3BP1, RPS6KA5, PIN4, EAF1, UTP25, CSTPP1, EDN1, SNORD49A, MMD, PRPF38A, PAFAH1B1, SKA2, RFFL, GARS1, PRX, OTUD5, C10orf62, MIR770, NR1H2, MIR3180-2, CUL9, SEL1L3, PELI1,
CTNNA1, PNKD, ZNF875, RFC5, PWWP2B, LINC00336, ARHGEF6, BOLA2, MRPL34, VPS50, MIR2861, KDM4A, GTSE1-DT, SYNGAP1, FEM1C, LACTB2, BAZ2A, PCMT1, ATF1, CAT, ATP2B4, AIP, KRTCAP2, SUCO, MVD,
ATP13A1, SNORD65, ATP6V1B2, LENG1, DPP9, MARCHF8, ARMC5, DLL1, GDPD5, CDADC1, LOC341056, LDHA, ADM2, OAZ1, PALS2, ADM, GRHL3, CCZ1, SNORD110, DENND10P1, ADAMTS6, H3C12, PCM1, METAP1, SENP2,
COPS8, ABHD6, ACTR10, PDZD7, ATOX1, NADSYN1, NUP35, BTBD7, AOPEP, LAX1, SIGLEC15, CHL1, GALNT5, FTHL17, RNF40, SVBP, EOLA1, SMYD4, LINC03124, SNX27, NRDE2, SMPD2, PDZD8, MARK4, PCNP,
POLR1A, DOCK11, CROCCP3, KCNQ1OT1, SLC15A3, PLPP4, AKNA, FOXD1, ACAA2, NOD1, CLDN22, MIR638, BID, SMARCB1, RAB23, CFAP57, COMMD3-BMI1, HIVEP3, KIAA0825, NASP, H2AJ, PURG, DDHD2, SH2B2, PTTG1IP,
GCSAM, ADAM19, ACVR2A, ERMP1, HCFC1R1, NUTM2G, ATF2, KLF13, CRNDE, RPS28, NAA35, GLRA1, CEP164, NDUFS1, AHSA1, MPLKIP, MIR4461, RPS6KA1, STRN3, MYO6, SDHAF2, ASPH, CENPO, PMS1, CACFD1,
PATL1, MED12, GEM, FGD2, H2BC7, RPL34, DDB1, NAT9, SESN3, RUVBL1, FNIP2, IGSF3, KBTBD8, CHTOP, FTSJ1, RPL15, H2AC16, NEU1, FAM185A, HSPB6, NMRK2, CFAP36, CTSC, LOC150776, GBE1,
FBXL8, DTL, CAPG, CIDECP1, PSG8, H4C13, BORCS7, ACY3, LOC100507250, C1RL-AS1, MRPS15, RPL35, C1orf54, IMPDH2, MOCS3, OSBPL3, DCP2, EHMT1, SMARCD1, RNF217, POU2F1, SLC16A10, SLC30A6, OSBPL7, PTPRCAP,
IKZF1, PFKL, DRC4, POP5, LIMK1, ABI2, EFNA4, CDKN2C, MED19, SKIDA1, FSTL4, ZNF22-AS1, BUB1B, GLG1, PRKDC, CHRNA6, CD151, NTRK1, EGR2, NNT, RNF168, APOBEC3C, IDH3A, CCR4, MIR4683,
G2E3, C20orf96, PEX12, SEMA4A, MTA3, MTERF2, OR2L13, IRF7, SLC50A1, COG3, SNORD58B, OR2A14, BCL2L2-PABPN1, BIRC2, LINC00313, KLHDC9, INPP4A, DYNLT1, LRRC58, SERPINB2, NAT16, NARS2, LRIF1, MIR548C, REEP2,
STK33, MCCC1, RNF138P1, RPL13, OSER1, EWSR1, MIR4785, MYADML, RDH14, SPG7, CDC23, MRPL37, BRWD1, PRKAR2A, SRA1, SRSF3, PWP2, PPP6R3, CACTIN, FUBP1, LOC100128164, EXTL2, LOC100505478, AP2M1, PLEKHM2,
DRG2, RAB20, DTNA, H2AC6, KLHL7, GLB1, HOMER1, BUB3, ANAPC15, ACSBG1, LOC145474, EAPP, GTSF1L, PTPN4, MCM3AP, FLJ45079, FLJ37035, MYO19, MIR4690, CARF, PLEKHO2, ING5, MIR4526, KARS1, H4C14,
MIR2110, CHRM1, AAGAB, DTX3, RHOF, AFG2B, NOD2, SNORD26, FBXL19, NBR1, ATG5, SNORA17A, FAM170B, ARL17A, NWD1, CLSTN1, BPTF, SNAR-A14, NTPCR, SERINC5, MTHFSD, SANBR, GPR55, LRRC43, IFT140,
SNX6, CCR5, CTDNEP1, POFUT3, SCAMP3, KCNC1, BTG2, LOXL3, LRP1, PEA15, EXOC3L1, MAX, GPR176, GGT5, LINC00235, HMHB1, HAPLN3, SHISA3, KLHL29, CPNE5, MYORG, MCM6, ELOF1, MIR3180-3, CRELD1,
MINPP1, LOC153684, MKNK2, COX19, PTPN9, PI16, HNRNPA1P10, IDNK, DENND4B, NAA50, STN1, MIR615, SEC31B, LOC645513, LINC00324, SWSAP1, RRP12, MED13, SNORD1C, BAMBI, SETD2, OR2AK2, SPSB2, ARHGEF37, HLA-DPB2,
FSD1L, MDGA1, C1orf198, GSTM1, RALA, APTX, NUP210, CSKMT, OARD1, DPY19L3, LRRC47, REEP4, C12orf57, RBM12B-AS1, CAPRIN2, RPL10A, SYT7, HDAC2, COQ8A, FCGR2C, FAM78A, NAA20, LAMA5, MIR365A, NUCB1,
FLOT2, AIPL1, MIR4505, HHIP, BICDL3P, SLC39A3, SLC29A2, FBXW4P1, MUTYH, GABPB2, FAM120AOS, JAM2, ART4, BIN1, HSF1, MIR191, IKZF5, SNORD35B, RNPEPL1, PPARGC1B, EIF4B, ERLN, LCP2, GSR, PFDN4,
MTF1, BMP1, SCARA5, RP9P, MIRLET7I, SLC27A4, MAP3K12, CEP44, TADA3, FBXO6, EIF2AK3, ADGRE2, SNORA3A, NOL12, ADD1, SEPHS1, MBIP, METAP2, LEKR1, RAB35, MMACHC, EXOSC9, BRWD3, PARPBP, DSE,
PPAN, POLR2B, MAPKAPK5, SHMT2, SLC25A15, CSNK1A1, LAT2, ASB2, FLT3, PCYOX1L, SPRYD4, BICDL2, PPIL2, RABGGTA, GTF2E1, HMGCS1, IFFO2, SLC25A12, NBPF10, JAGN1, AGRN, RAD50, CH25H, BATF3, RCN3,
PGM2L1, CFAP410, ARHGAP26, SYNM, NAA30, KLC4, FAS-AS1, ECM2, CCDC9, NAGPA, DTX2, OSBP2, SLC41A3, CSTF3, CCR8, FNIP1, CRTAP, RPS10-NUDT3, GALNT4, CFAP206, LANCL1, KCNJ5-AS1, MIR4707, PON2, CAND1,
MIR3158-1, ATP6V1C1, RBM10, GRAMD2B, GFPT1, FLJ30679, MIR548Z, DCAF7, PRPSAP1, EIF3H, ATPSCKMT, GPALPP1, PRDX2, KIF5A, NFE2L3, ST3GAL6, HBP1, FBXW7, LGI1, SRF, DARS1, FAM114A2, RRM2B, MIR4513, RASSF7,
CDK20, FAM193B, PBLD, RNASEK, MIR4462, SIRT5, CBFA2T3, BBS10, MID1IP1, EIF3D, PPM1E, SEPTIN2, AP2B1, JADE1, MS4A10, NLK, GTF3C5, CPA4, LOC646903, FAHD1, ADAMDEC1, LIAT1, HIBCH, CSNK1G2, NDUFAF4,
PEX11A, ANAPC1, KDM8, GLCE, IQCC, ERG28, CYC1, COG5, ALDH1B1, PSMC3, AIMP1, HNRNPAB, LOC100130451, NMRAL1, CNNM4, OIP5, RTTN, CD69, FAN1, MRPS17, MDC1, ATF6, ARMC6, LOC100506844, STRAP,
CYB561A3, MCRIP2, RDX, SAMD10, GOLGA2, RWDD2A, LUC7L, FHOD3, MCMBP, NR4A2, FAM86EP, PAN3-AS1, KCNC4, APIP, FCGR2B, CDC16, RAF1, CELSR3, MT2A, IFIT5, LOC100130298, OCLN, SNORD12B, CD99L2, GSK3B,
ERAP2, MIR155HG, GGT6, IL23A, ST6GALNAC2, STX3, LINC01558, NDUFB5, CEL, GBA2, EPC2, MIR1184-2, GABPB1, RPF1, MFSD8, PPP6C, SETMAR, NSRP1, SPC25, JPT1, MIR22HG, FST, NELFB, MRPL57, CD63,
FAM53B, CD101, SAA2-SAA4, MRPL43, MRPL45, GZMM, PSMF1, KIAA0232, RNF8, POMGNT2, NUP58, BTG1, RPL41, KSR1, COG4, SNRPD3, HINT1, DDX46, ST3GAL2, INTS4P1, EEPD1, PDIA2, MARCHF6, RPS17, EXOC5,
SNRK, MIR4519, ENPP7, HEBP2, RIDA, RBKS, PDE6D, MED10, PPARA, PKIA, CATSPERD, RLIM, HIVEP1, HNF1B, MRPL48, AMH, EMP2, CDC25C, RANBP9, ACTR2, PCP4L1, POU5F1P4, RNF213, BDKRB2, RBM47,
NR4A1, CPT1B, STPG4, ABHD8, LINC00272, HOOK2, PLXDC1, TAF5, GDF7, IRAK1, CDH24, HAAO, HS1BP3, MECP2, IAH1, MGAT2, MIR4522, BCL6, CD1B, PDCD2, GALK1, CDK5R1, BBS1, MX1, MRPS25,
PATZ1, SECISBP2L, ALOX5, HORMAD2, B4GALT1, PLA2G2D, SH3GL1, HEYL, CRLF3, EEF2, BLOC1S5-TXNDC5, CARNMT1, IFI27L2, LOC392364, GRB2, MARVELD1, SYMPK, NOMO3, IMPA1, SPX, MOB1A, CHD6, ANKRD20A11P, IKBIP, FBXW4,
IL1B, CLCN5, MTRF1L, HERC2, NHEJ1, C1R, NKRF, HERC4, MYO18A, STAU2, PPIL6, C10orf88, RAD9A, NAB2, MED31, CHMP2A, NRBF2, DDIT4, KEL, CMTR2, MT1X, OCIAD2, SDR39U1, PRDM7, GHITM,
PNP, LRRC20, MAN1B1, CCNT1, COX6A1, C1orf87, CRNKL1, LOC642236, ANAPC13, CCL17, MIR339, OR10A4, GGH, CAPZA2, DIP2B, C20orf204, INTS7, NUP43, SCAND1, ILK, CSTF2T, LMBR1, POLR3E, ETV3, NUBP2,
SDHAF3, GPR19, POLR2F, BRAP, CCDC88C, MTERF3, SLC25A51, LACTB, MYOM3, HERC3, RNLS, FUNDC1, AP1G1, PPP4R2, OAS2, FDFT1, RAD23B, CNDP2, AKAP17A, RRN3P2, C12orf71, STAT5A, HIPK3, EIF2B4, MTFP1,
CCDC169, RMDN1, KIF20A, FAM138C, RNASEH2A, HSD3B7, RIC1, HTR5A, RPL3, FANCA, FLNB, COL16A1, APLP1, NEO1, DDAH2, LETM1, ADO, RAB3D, SELPLG, HVCN1, EMC6, DDX3X, OR13C5, CFAP97, BMS1P1,
IL10, MTCH2, CCDC43, CIBAR2, SPDYE3, CSMD3, TEDC2, NFKBID, DERL1, NAA38, ADI1, IL15RA, PRPF8, CASP2, HECTD2, HSPA7, CEP126, SCRT2, METTL13, MYEF2, QARS, PPP1R12C, SIRT7, ORMDL1, CTDSPL2,
RAB40B, CTDSP2, NDUFA13, HACD2, ENDOV, RBPMS, MIR183, ARHGEF12, PHACTR4, INO80D, NPEPPS, SUPV3L1, SCARB2, MIR4692, CHMP2B, LTV1, PSMB7, GGTLC2, SNRNP70, SLC43A1, RBM12, LOC652276, GARIN5A, RTCB, LY6E-DT,
PRAME, COX5A, MEF2A, LOC613037, IFI44, RAB29, GPAT4, MIR4687, NUCB2, OSGEP, PROSER3, CATSPER2, HFE, SHKBP1, PLEKHN1, SNORD16, PAIP1, ITPK1, SNX32, IMPA2, ABCA17P, FXR1, STEAP2, HS3ST3B1, MMRN2,
PLA2G10, SPRING1, PRNP, NIPAL3, LOC100294362, IL12A, FITM1, CYP2R1, BRD1, APPL2, DRC3, RCL1, AK7, GATM, SLC35B1, MEOX1, MYL5, ALKBH4, AGAP2, MTBP, CA5B, RETREG2, FANCF, PAN3, KDM1B,
DCAKD, DUSP10, EEF1DP3, CORO1C, BAX, DYNLRB1, IRAK1BP1, ENKUR, SMC3, METTL17, QNG1, DNAJC2, RBBP4, MRPS18C, C16orf86, CGGBP1, KCNH8, PCBP1, SLAIN1, SAA2, AFF3, SYS1-DBNDD2, RHOC, GTF3A, ATG10,
SCARB1, LINC01816, ANKRD63, DHRS7B, CD93, NEUROG3, PTPRM, ACBD4, SEMA3G, KPTN, PDLIM2, LARS2, CDK5RAP3, PIEZO2, CDK5R2, SNORD70, DNAJC21, PDXP, PLK2, IRF8, PICK1, ATP1B1, EFCAB6, LGALS9C, GLA,
SLC25A25, B4GALT4, PTBP1, SERPINB8, PDS5A, LOC81691, HYAL4, DLG2, HYCC2, SNHG4, CCDC144A, RAB36, SNORD4B, SLC35E3, IL1R2, CASC15, EIF5, GBA1, PLXNA2, MMP25, ITGA1, LGALSL, PDCD1LG2, ESCO1, MED16,
AIMP2, ATIC, PRR34, ACSM3, SEMA5A, SELENOF, RUSC1-AS1, SLC39A14, KRTAP21-3, HIVEP2, LINC02915, ISLR2, RPA2, NCSTN, GNPDA1, RAPGEF3, REXO1L1P, ABCB7, POF1B, MSRB1, DOHH, MPPE1, POR, MIR429, SOWAHB,
MTAP, DCLRE1C, LOC100128531, CHRNA5, SLC2A9, IVL, ERGIC2, GASK1A, GPER1, IMMP1L, IFT88, SLC25A43, SMAGP, POM121C, CYTIP, SOCS3, RECQL4, CFAP68, AZGP1P1, SRSF4, PTRH2, RBPJ, RABEPK, GGTA1P, CHCHD6,
EIF4G3, PON1, MINK1, SH3GLB2, PEF1, ENAM, GCHFR, IPO8, RPL18, CCT6A, EXOC6B, GTPBP10, AKIRIN1, NCBP2, ALAS1, KCNN1, SLC71A1, GCG, CENPA, CD160, MIR4442, ANKRD13D, NRAS, DMXL2, EMC7,
NTRK2, SNX10, AZIN1, RASIP1, MECOM, KCTD9, FLJ40194, NIFK, DXO, DROSHA, MSRA, KCND2, RPS20, HOXA6, CD46, SPEN-AS1, SNHG32, DYNLL1, LMTK2, CDK10, QPCT, DEDD, PPP1R3B, PAICS, ACAD10,
FRS3, NANOS1, ACAP1, DDX11, EHBP1L1, MGST2, FLVCR2, API5, SEPSECS, BAG1, MUS81, COL20A1, MYO9A, MALSU1, ISY1, RBBP8, LEPROTL1, FSAF1, GPR6, KMT5A, RIPPLY1, PYGB, IL32, SELENOT, TNFRSF10A-DT,
SERHL, MARCKSL1, SNRPF, BIRC5, SLC6A6, DCAF15, ABHD10, LGALS3, LOC401463, KLHL42, CYTH2, APOL2, FBXO9, FOXD4L5, ZNRD2, RALBP1, CT45A2, SNORD45C, GOLPH3, HMGCL, BCAT1, RAD51L3-RFFL, HNRNPUL2-BSCL2, IFNL2, LOC285484,
PXN, DAPK3, MIR4655, COX16, VSIR, APBB2, KCNN3, LRRK2, PGM2, SMCHD1, ADORA2B, APOC4, PIK3R3, SCRN1, PCGF3, GH2, DRC12, RNF216, RNF103, POGLUT3, FOSL2, CDR2, SMG8, CCDC90B, CYP51A1,
JAML, NAA15, SP140, B4GALT5, GRN, EOLA2, EIF3M, RNF115, OXA1L, ESYT1, ELP4, FRAT2, MKRN1, PGGHG, JMJD7-PLA2G4B, C10orf71, KRI1, GAS7, MIR4466, IRAG2, GTPBP8, NDUFAB1, LOC100128682, ANKRD7, CUX1,
KDM5B, MLXIP, EPN2, MIR155, NOPCHAP1, GPM6A, PWWP2A, EIF5A, ACTB, POFUT1, SNHG1, CATSPER2P1, ARHGAP5, CCDC112, PRMT6, SMG6, HLA-E, LCN8, MTHFD1L, DNPH1, RFC4, AMT, BEND3, DMTF1, MED25,
PLEKHA6, CISD2, LMBRD2, FASTK, NOB1, ATAD1, ITGB3, NLRP1, CUL5, SNRNP27, EIF2B3, RAB5A, FHIP1B, LBR, F8A2, SH2D2A, IL7R, SPRY1, ACAT2, CD27, ARID3A, RASAL3, RNF4, CIAO1, RIOK1,
F5, CA13, NIPSNAP3A, SNCG, RCBTB1, AGPS, HAGH, SEZ6L2, P4HA1, MIR4427, HTR6, GUSB, LIPN, N4BP3, ICE2, ANKRD13C-DT, EDDM3B, GNPNAT1, RHOA, ATRX, KTN1-AS1, RPS11, DENND4A, SNAR-A9, DUSP9,
EOMES, CAMK2G, DTX4, LOC344967, FBXO3, C10orf105, MBD1, RSAD1, LY86, ATRAID, PTPN11, FAM13A, POLR2H, MIR759, CFAP300, SNAR-A3, DDX20, RPS9, CRIP1, GPBP1L1, ELL2, C19orf48P, CIMIP5, PPP2R2A, LTA4H,
SPIB, CNPY3, CHST7, HEATR1, PRC1, LUZP6, GCC2, TMT1A, PTDSS1, CD59, NKAPD1, CBFB, ATF7IP, EREG, LARGE1, PNPLA7, FCRLA, NAE1, NBEAP1, CDK9, AMER1, C15orf62, PXMP4, LDB1, HIKESHI,
KLHL12, LOC284023, SLTM, LOC100268168, DPY19L4, ARPC2, ITM2A, DUSP7, DISP1, SIDT1, IER3IP1, FASN, CASP10, HIPK2, ANAPC4, SAFB2, APOM, POLR1D, NEK6, PGAP3, SLC12A4, KDM5A, SLC2A6, PIP5K1A, KANSL3,
MRPS31, PHLDB1, IFT46, PAN2, KLF17, SDR42E1, DDAH1, LOC100505912, RFC2, IPO7, TASOR2, PROKR1, AP3S1, MOGS, NSMCE3, PAIP2B, ANKRD20A5P, CDC42EP3, MYB, FYB2, LCMT1, EXO5, ARHGAP15, SCAI, DNA2,
ENTPD5, GPR88, PXDC1, ESF1, IL6ST, RPS10, MAFA, PDE9A, MPZL3, CGAS, SNAPC2, TAFA3, POMC, KIAA0753, CAPNS1, RWDD1, KCTD20, HPS3, AK9, RNF2, SLC12A5, PRKACB, PARP1, SNAR-I, MIR210,
MGC16275, PARP14, CTNND1, PES1, PLEKHH3, NAGA, NR2F6, DIP2A, PLTP, SPOCK2, OSCP1, PRICKLE4, EXOC1, SCIMP, SLC35F6, HECTD3, DENND1C, RPL30, ANKRD20A8P, CCDC157, ST7-OT4, HGFAC, HDHD3, PGLS, ELP2,
HDAC7, INIP, NDUFA6, PRPF4, FTH1, MTHFD2L, MIR639, SNORD80, NLRX1, MAGI3, NR6A1, CEND1, B9D1, PAFAH1B3, IRF9, MID2, CDHR1, NCBP1, SOCS1, LTB4R2, RDH10, DDX1, DUS3L, RMDN3, RMI1,
HMGN2, RGMB, ENC1, C20orf203, AFF1, SENP6, MRPL11, KPNA5, LYL1, STC2, SRP54, FAM138E, SHLD1, SRRM2, COX6B1, KCNK12, AMN1, HS2ST1, CCDC28A, EIF2S1, CCT8, MORN1, MZT1, EXOSC8, DHCR7,
BRD3, SYS1, MRPL55, DCUN1D4, HOMER2, EPSTI1, MIR542, FLJ13224, MCIDAS, FPGS, EFR3A, LMNB1, LARP7, OSR2, RHBDD1, COG2, AOX1, RAB6A, SUGT1, ETV2, KIZ, SEPTIN8, MIR1207, ACTR3B, NDUFV3,
PTMS, SGO1, CENPQ, TAF2, NAB1, NPNT, PLXNB1, MNMIP1, COQ8B, SCCPDH, IFITM2, MIR4658, NOL11, HSP90AA1, RFTN1, SUSD6, CCNDBP1, PSMG3, GAR1, CHGB, LRRC8C, RBM14-RBM4, MIR3153, RANBP6, GIMAP4,
RPL17, PPA1, DNAJC15, NUDT19, SCFD2, WDCP, DHRS3, MAPKBP1, OSTF1, SLC35E2A, NRROS, CDKL5, DHX15, DESI1, CD5, FKBP1AP1, CRAT, HEMK2, MIR132, CCDC148, SLC25A30, ANKRD34A, KIAA0040, SNAI3, CCZ1B,
CLEC1B, MORC2, MYO1G, P4HB, CHCT1, CEP85L, KBTBD4, PPP1R3F, NFATC4, RPP30, LOC729603, ABHD14A-ACY1, RPL7A, SLC7A5, RASSF4, RAPH1, AMOT, IL13RA1, PCNT, NFE2L1, MBD3, CCDC38, NDUFA1, PLAAT3, CAV1,
RAB2B, GSKIP, SHQ1, SART3, H2AC20, C6orf62, ENTPD1, ADPRM, RBM12B, METTL4, ATG4C, RRAGD, STX10, PSMC5, RIT1, TAMALIN, PRDX1, DDX19A, FZD2, NCKIPSD, FTL, ST7L, LOC283731, RBMS3, REXO1L2P,
SNTA1, GRM8, CTR9, NME7, NIBAN2, PUS7, MIR378D2, FBXL19-AS1, RHOH, LOC148709, NINJ2, PXK, HSPA9, GPRC5C, CENPT, GALNT3, CMSS1, APPL1, CCDC85C, LRP12, MBD6, VCF1, LOC100130950, ECSIT, ITFG1,
RAD51, ARRDC1-AS1, MASTL, SLC35E1, COG7, GPR157, PREP, SLC66A3, GTPBP1, CGB2, AFTPH, SAP30L, PABPC4, RPL6, ATP6AP2, F7, MYOCD, ARSG, MICOS10-NBL1, ALG8, PBX2, HCK, HEXIM1, CCDC32, SMIM8,
MRPS2, NAGLU, PRKAG1, LOC284950, C1QTNF3, OMA1, DOT1L, LEMD2, IL4, CRTC2, PSMA6, MYBPH, SKAP2, SLC7A6OS, CC2D1B, GHRL, CCDC88A, ANKMY1, PYCR3, ASAP1, CLECL1, MDN1, SNRPC, DIS3, NARS1,
GM2A, PRR9, RAP2A, BET1, IFT25, PNPLA6, PRTFDC1, ISOC2, PTK2, DGAT2L6, CD3G, RRAS, FLCN, RBM43, CYP27A1, PDSS2, RPL27A, KCNJ14, LGALS14, ANGPTL2, REV1, MICAL2, STAT3, BLOC1S3, POLR3H,
S100A13, RILPL2, CHD7, LIN52, CDK5RAP1, RPL22L1, CCL11, DDX49, CGRRF1, ATXN1, HCG25, CCDC82, CHST11, TAF7, LLGL2, CARD8-AS1, STAT5B, LIMA1, H2AC25, IFNA2, FAM174C, SH3KBP1, HES6, DDX59, DNAJC3,
METTL25, ANKMY2, ICAM3, TAF12, DAP, FMNL1, NAPRT, NRARP, CISD1, CACNB1, HNRNPLL, PLOD2, INPP5B, PLCG2, KIF13B, DPM2, PRR7, IER2, FADS2, SEC23B, MCM8, NEURL2, PPP1R13L, FNBP4, IL27,
LYPLA1, PLSCR1, ESAM, PACSIN2, FSCN3, BZW2, MIR4285, CLEC10A, KMT2D, FAM120A, PDZD11, HSDL2, ENDOU, BTN2A1, PHLDA3, LOC100287015, SLC27A1, MIR3907, IL13, LRRK1, LINC00303, PRICKLE3, COCH, DOCK5, LINC00273,
EFNA5, ELMO3, EIF2AK1, HERPUD1, BSDC1, PAK4, SLC7A5P2, ABHD2, NAF1, NFX1, LOC642846, ATP11A, PRSS21, KCTD11, FIRRM, NPDC1, ERC1, SFMBT2, ENO4, DDX28, SEL1L, SP2, FAM47E, OR4F3, FAF1,
MAP3K7, CSF2RB, SLC38A1, POP7, PRPF6, SIN3B, CLTC, HNRNPA3, SLC30A5, PIR, LCP1, CBLB, SFT2D3, ANKRD65, PLD4, ACOT13, CDC42, SNHG29, GLTP, GTF2IP1, HNRNPH2, RAB18, KIAA0319, DDB2, FAT2,
PCGF1, CPSF2, PGM3, RNF19B, MBNL3, SCO2, LOC100132741, C12orf43, C5AR1, SEPTIN5, ABCF2, PDX1, HELB, DENND3, SNRNP48, RTBDN, GLRX, SMC4, MCOLN2, ERCC6, C2CD4D, SLC11A2, AUNIP, PIH1D1, ANKRD37,
PSMD12, ERLEC1, MRPL51, NFAM1, P2RY8, SLC9A1, CHST4, SEPTIN7, KCNAB2, P2RX6, NUTF2, SPTAN1, CYP4F11, SCMH1, MTX3, RGL1, KRT35, PRKACA, DHX35, HCN2, LHX2, GTF2IRD2, EIF4EBP3, MCRIP1, NMBR,
RAB11FIP3, POU3F1, FFAR3, KCNJ4, MIR4258, EPHA3, SCAND2P, PIP5K1B, GIPR, AGPAT4-IT1, CCDC124, MYH9, H3C4, NCOR1, ROPN1B, ITGA10, SOCS4, E2F1, FAM171B, ASAP2, GALE, GFOD2, CLMB, CKMT1A, AHR,
MLLT6, ARL5A, JPH4, MRPL1, ADAM8, GNA13, SCAP, GP1BA, DBT, AP1B1, CCNT2, RGPD8, EFHD1, CAST, ACBD3, CLDN2, MYBL1, LRP6, GCA, ABCB6, ABCB4, PHF2, H3C14, NGRN, JPX,
ELOVL7, ACO2, KLHL23, GSS, GPCPD1, LOC100132352, MDK, SNRPD2, ANKRD12, WASHC4, HRAS, ELAVL1, KIF6, ETHE1, PPY, ARMCX3, DCTD, LINC00421, ERC2-IT1, FKBP15, BAG3, POLR2M, LMO3, ETFB, MIR1204,
SMCR8, OBI1, GJB2, MIR4795, JRK, NKAPP1, SCD5, ATXN2L, DNAJC4, DDX47, PPP1R8, RPL32, FNBP1, SLC8A3, PIGU, PEX16, MFHAS1, MATR3, PDXK, CHAC1, SNX18, ARHGEF2, FCER2, ATL3, CRK,
CT45A1, PPP2CA, MIR941-2, SZRD1, RPL11, OAS3, SAMM50, DGCR6, PLEKHA8, SLC9A9, PSMB3, IDH1, BTBD3, HTATIP2, SNORA13, IMMT, PPIAL4E, SUPT4H1, INTS15, STXBP1, MOB2, MOB3B, H4C2, ROBO3, IQCK,
ALKBH5, IPO13, SEC24B-AS1, ABHD15, ATP5MG, SNORD58C, ENKD1, ARMC7, DCUN1D3, LOC100289511, EIF3C, MIA-RAB4B, DHX40, SESN1, GTF2A2, FLYWCH1, ACSL5, KLHL22, IGF2BP3, EXD2, GPATCH8, MYLK3, ARF5, HHEX, NCAPD2,
INTS10, CD47, SETD1A, FBXL12, EIF3CL, FCRL4, MIR126, COMTD1, KCNN4, DGCR2, MUM1, C5orf52, PIP5KL1, KAZALD1, DOK4, MIR4480, RPS21, CCDC127, NSMCE4A, RAD52, RPL26, SCARNA17, C3orf18, BNIP2, DAZAP2,
C19orf25, LOC400958, FSD2, PEX39, PRKAG2, SGPL1, NEK4, HCCS, COX7A2, PHF21A, LINC00523, CCNB1IP1, PPP2R1B, IPPK, SLC1A3, RNASEH2C, MIR3202-1, SFXN5, OGDHL, PCOTH, DNAH10, INF2, SLC33A1, LDB3, TAGLN2,
CDT1, CLIP1, NRSN2, PIAS3, PRMT3, KRT81, ADSS1, PSMD2, AMPD3, SETD9, GABARAP, DNAJC9, MMAB, MIER2, EXOG, S100A3, KCP, GOLGA7, AKR1B1, CLIC3, CERS5, TAF15, ASB6, PKP4, MRPS9,
ARL2, PALS1, CCDC186, RPS19BP1, SUMO3, PIK3CA, RAB40C, PPAT, JMY, CTRB2, RNF208, ANKRD50, OR51E1, FAM47E-STBD1, EFCAB7, MIR4728, GLIPR1L2, DNAJB2, IP6K1, SPSB3, MIA, WASHC2C, FAM171A1, PRNT, NOTCH1,
LOC401052, STPG1, CYB5D1, SCLT1, PSEN1, PLXNB2, GTPBP4, CSRP3, PARS2, SIAH2, RAI1, R3HDM1, CDK5RAP2, SLC39A11, SIDT2, COX4I2, ATPAF2, CYSRT1, SNAR-C5, SLC49A4, LRRC23, SYT5, STAM, AP4E1, FGR,
EFNA3, GEMIN8, CDS2, PTCD3, PPP2R3C, NSA2, KBTBD6, INKA1, EML2, SNX13, LIMS1, PHF3, HDAC1, KNTC1, CKAP2L, CDC20, HIC1, LOC154761, PPARD, MPDU1, APC, IQCF2, SKINT1L, THAP12, SNORD105B,
DDHD1, PPP2R5B, ARHGAP24, MAPRE1, ARL6IP1, KIF3B, MON2, GEN1, DOC2GP, MIR1469, SPHK1, PGBD4, HSD17B7, NIBAN1, CCDC142, CX3CL1, RABIF, KPNA4, STXBP5, LHFPL1, ADGRA3, DSCR9, ERN1, RABGGTB, BTN2A3P,
NRBP1, CISH, FCGBP, SNORD28, DNASE1L1, NONO, MIR152, MIR3615, AGO1, MBTD1, CCT2, POU5F2, ACBD5, GMEB2, C5orf63, EME1, ANTKMT, COL5A3, RCN1, MAGEH1, LOC644172, CBX1, ALG6, CEBPE, NUP188,
MYO5B, ST7-AS1, ARMC1, SLC12A9, APOOL, SDHAF4, DNMT3A, LNX1, CENPN, DUSP22, CCDC106, MIR1262, MCEE, GARRE1, MECR, NPTX1, C6orf89, CMTM8, SYP, LRIG3, NRXN3, FOXK2, LIX1, IPMK, SNUPN,
DEUP1, IL11RA, HSF4, STMP1, MAFG, PAPSS1, HLA-DQA1, LOC145845, SNX14, SLC16A11, C16orf54, GPX1, HHAT, SINHCAF, PANK1, LOC90784, ANKRD49, CRYZ, FCSK, KANK2, ANKRD36, JRKL, H3C15, MIR96, CWC25,
ING4, DLEU1, PAPOLA, CFTR, LINC01011, NEUROG2, SETD3, INTS6L, SSR4P1, SNHG12, FPGT-TNNI3K, RPS25, DGKH, GHDC, HEY2, SPECC1L, BHLHE41, SLC12A7, NDUFB1, NKG7, SH3BGRL, RAB5B, CWF19L1, DHRS13, CIAPIN1,
ABHD14B, RESF1, LIPT2, IFI27L1, MTPAP, SNRPB2, EMC9, CRYM, IL10RA, LIG4, FGF9, EIF4EBP2, CDH15, RASSF6, IFI30, ASB1, RGS6, CT45A3, SPATA32, SNORD43, NDC1, MPRIP, PLAU, SFTPB, RAB24,
EIF5B, BRF1, NBPF15, LRP8, FZD6, MBTPS2, PYROXD1, SPG21, RHEBL1, ARHGEF35, PLXNA3, SGMS1, MSH3, SARS2, NFKB2, TLE5, CRKL, SLC9A5, FAIM, SCGB1C1, EEF2K, CRACR2A, PLEKHB1, APOBEC3F, SUPT20H,
SNW1, HYCC1, IL23R, ATXN3, SNORA68, EEF1A2, MIR760, CCDC146, ATOSA, SLC2A5, NELFCD, PTP4A2, PSMB1, SPINT1, MIOS, COPS7B, GART, ABCA2, BORCS5, INAVA, RHBDD3, LOC728739, KLHL36, PAPLN, BTG3,
MYL9, BAK1, CRY1, COLEC10, COQ5, MIR1324, OR6K3, BCKDHA, SNORD17, MIR3667HG, SLC25A1, SLC35B4, HERPUD2, CFAP53, SLC71A3P, NRGN, LOC100506136, AGFG2, BLK, NEK5, KPNA2, MRRF, LENG9, RDH5, CPLX3,
SRP72, RTCA, PNKP, ADAM10, KCNMB3, ATXN2, CATSPERE, PPA2, MTF2, SMA4, AGBL2, DHX33, RAMP2, ACOT2, IFI35, C5orf22, ARL2-SNX15, RSRC2, FAM66D, LOC653160, SLC16A13, CCL4L1, ATAD3B, EPHX2, FUCA2,
GEMIN6, ATG2B, BCAS2, CD300C, CACUL1, MIR3939, RBSN, PRMT7, SMIM26, IFIT2, NUDT22, FAM135A, SEC61A1, SQOR, CIDEC, GOT1, SLC22A5, LOC100506713, GPR15LG, ATP6V0B, LOC100287944, SDF2L1, EED, MIR4265, CBFA2T2,
MTTP, SNAPC5, RORB, SMIM10L2A, SLC46A1, ARMCX5-GPRASP2, SNAR-B1, COQ6, ORAI2, ERGIC1, CERS6, SLC16A6, ARFIP1, MIR449B, RAD1, HDAC10, LY6E, RALY, C4orf36, AMY2A, PAQR8, CEP350, GLUD1, GOLGA6L6, DNAJC25,
CTSD, GOLGA6L9, PIM1, SFTPA2, CTNS, C19orf73, GLDC, CFLAR-AS1, MFSD2A, AREL1, RNU12, EFHD2, PCID2, SLC1A5, KREMEN1, EPB41, SLMO2-ATP5E, ITGA3, HAT1, DGCR8, CCDC144NL, PSMG1, ELP5, LRRC41, MANEA,
GPR18, RPL23AP53, RBM15B, CS, MIR3926-2, OR10V2P, PRELID3A, PTK6, KLHDC2, FKBP7, NIPSNAP1, EFNB2, CCDC97, LOC100288846, GTF2F2, RARRES2, RNF43, CHRAC1, PLP2, SNAR-C3, NDUFC1, CD9, NIPSNAP2, MAN2C1, KLHL11,
ZNG1A, MKRN2, NAP1L1, SMARCA2, BRINP3, ABCC5, DGLUCY, TMEM250, INPP5K, RBL1, ERCC6L2, KCNQ1, FOXO1, GTF2I, SGK3, NUP98, LINC00174, ITM2C, ATXN7, AGAP11, PBK, SBDSP1, SLPI, GABARAPL1, SFXN4,
MRPL14, FSIP1, PPME1, ODF1, ELMO1, CCDC198, LOC283194, CNBP, NTN1, CSTF2, SLIRP, MIR4256, COPS6, ADCK5, CDK12, PKIB, SKP1P2, DENND1B, KCNQ5, ADPGK, PPTC7, ERCC6L2-AS1, FCAMR, SELENOM, MIR3913-2,
SIN3A, ASF1A, CCDC71L, RAET1K, CIITA, CMPK2, ILRUN, RNF26, HSH2D, MND1, SLC27A5, SCLY, CYBRD1, SLC14A1, PLA2G1B, SPATA46, PTPMT1, LRRTM3, DYNC2LI1, SAC3D1, ARSJ, GAPDH, KAZN, SORL1, RPL22,
SERPINB7, PEX1, DORIP1, KEAP1, LORICRIN, PSMB5, LIMK2, NRL, NPAS4, ARRDC2, MTFR1L, JMJD1C, BRCC3, NPIPB3, STEAP1, NEDD1, PRSS1, POU5F1P3, SIRPA, CNKSR2, POLR1C, MSL3, SSH2, MFSD6, ARPC5L,
CALM2, AHSA2P, CCDC191, SLC16A3, EXOC3, LYSMD4, DESI2, ORC2, GTPBP3, C1orf162, B4GALT2, KHDRBS1, RFT1, KCNA3, ETV6, GPATCH3, EID2B, SMAP2, SNX11, CABLES1, ADGRV1, AP4B1, CDC42SE2, ENO3, GBP6,
PAK1IP1, APOC2, HSPA6, AGA, CIBAR1-DT, SLC25A38, LXN, ANAPC10, MIR4443, SCN8A, RPP38-DT, ACP5, LILRA2, C8orf44-SGK3, HES1, ASB16-AS1, SDHB, ACADSB, SPAG4, IDS, MFAP3, POM121L2, MKS1, CCDC22, ODAD3

Gene set: EBF1
early B-cell factor 1.  (NCBI Entrez Gene Database, 1879)
Link: http://www.ncbi.nlm.nih.gov/gene/1879
